Organism: Saccharomyces cerevisiae S288C
Source: Gene Ontology annotations
Aspect: biological process
Evidence codes: IBA biological aspect of ancestor; IMP mutant phenotype

Genes annotated directly (2):
- MGT1 (methylated-DNA--protein-cysteine methyltransferase): involved in, IMP PMID:1641326
- MAG1 (DNA-3-methyladenine glycosylase II): involved in, IMP PMID:2265620; IBA

GO term: DNA alkylation repair
The repair of alkylation damage in DNA, e.g. the removal of a non-physiological alkyl group from a nucleobase. This is usually mediated by DNA alkyltransferases.
Identifier: GO:0006307
Parent terms: is a DNA repair
